ZFHX4 (zinc finger homeobox 4)
Homo sapiens, ChIP-Atlas target genes

Method: ChIP-seq peaks within 1 kb of the transcription start site, averaged over public experiments; at most 1,000 genes are listed

Genes ranked by mean peak score (190):
WDR74, MTRNR2L8, SIRT4, DYNLL1, C12orf57, POLDIP3, MTRNR2L2, H4C15, H4C14, DPP9, POLG, NDUFS7, POLR2J3, SACM1L, SPATC1L, ILF2, NME1-NME2, NME1, LUC7L2, FMC1-LUC7L2, FMC1, PARP2, PPP6R3, H2AC19, H2AC18,
RBBP5, DCT, PRMT5, METTL26, RAB11A, H4C3, PPIA, TMEM259, CFAP418, H1-2, ZNF839, OPA1, KNL1, GBA1, H1-4, TIA1, POLR3E, HSPA6, POU2F3, H4C5, SSBP1, H4C2, SAV1, LTA4H, RPS27L,
H2BC12, H2AC12, C2CD5, ZBTB45, YIPF2, TIMM29, NPAS4, YJU2, H4C8, HEXIM1, LASP1, SSBP2, BCAR3, H3C15, H3C14, IPO9, H2BC21, H2AC20, H1-5, GSTA4, PPEF1, NDUFS3, KBTBD4, CALM1, H2BC11,
H2AC11, TAF6, CNPY4, SMG7, NUP42, REV3L, FBXO31, AQR, UNK, H4C11, KEAP1, TTI2, FASTKD4, H4C4, SLC39A3, POU2F1, H4C1, H3C1, DNAJB4, SHF, EIF2D, RPS7, OGA, STK32C, RFC4,
LRRC27, H2AZ1, TNPO2, MRPS18C, HELQ, SNRPB, H3C2, IER5, FMO4, ZER1, TMEM208, FBXL9P, LAMP1, HMGN4, H2BC5, ZC3HC1, PRDX1, PBLD, HNRNPH3, MRPL34, UBE2Q1, SLX1B, SLX1A, BOLA2B, BOLA2-SMG1P6,
BOLA2, NOLC1, H4C12, ZNF384, ZCWPW1, MEPCE, H1-3, SF3B6, H2AC21, FAM228B, SRSF7, SPATA17, GPATCH2, NR1D2, NKIRAS1, TRUB2, RPL35A, DRC9, COQ4, TIMM9, KIAA0586, CIRBP, PPP6R1, COX7A2L, H3C13,
TOR1AIP1, SLC30A6, NUP205, NUF2, TNRC6B, NCBP2AS2, NCBP2, COMMD1, CCT4, RPS15, KRR1, ACTR3, TACO1, SMIM14, SECISBP2, ING4, DDX59, ZNF180, ZBTB20, ZNF408, SRRT, COPS4, ARHGAP1, SF3A3, ABCF3,
ZNF92, PHB2, NCAPD2, MRPL51, VPS29, RAD9B, GLIPR1L2, FAM133B, BABAM1, SCYL3, RNF216, RPRD2, MLEC, KMT2E, DMAP1
